Relations of Homo sapiens PROX1 in curated interaction databases, through Pathway Commons

PROX1 interacts with BRD3 (BioGRID) [PMID 31753913]; BRD4 (BioGRID) [PMID 30554943]; BRPF3 (BioGRID) [PMID 31753913]; BTF3 (BioGRID) [PMID 33644029]; CCL26 (IntAct) [PMID 33179750]; CEBPZ (IntAct/BioGRID) [PMID 30021884]; CHD4 (BioGRID) [PMID 32744500]; CREBBP (HPRD) [PMID 11943779]; CTBP1 (IntAct) [PMID 31041561]; CTBP2 (IntAct/BioGRID) [PMID 21988832]; CYTH4 (BioGRID) [PMID 33961781]; EP300 (BIND/BioGRID/HPRD) [PMID 11943779]; ESRRA (BIND/BioGRID/HPRD) [PMID 15604093]; ESRRG (BIND/BioGRID/HPRD) [PMID 15604093, 33961781]; FGF11 (BioGRID) [PMID 28027390]; GIT2 (IntAct/BioGRID) [PMID 21988832]; HDAC2 (IntAct) [PMID 26949739]; HDAC3 (IntAct/BioGRID) [PMID 18948102]; HNF1A (IntAct) [PMID 19264593]; HNF4A (BIND/IntAct/BioGRID/HPRD) [PMID 15604093, 16488887]; IL18 (IntAct) [PMID 33179750]; IL32 (BIND) [PMID 15604093]; IRF4 (IntAct/BioGRID) [PMID 20211142]; LBH (IntAct/BioGRID) [PMID 21988832]; MBD3L2 (BioGRID) [PMID 33961781].
PROX1 interacts with MKRN2 (BioGRID) [PMID 32460013]; NR3C2 (BIND/BioGRID/HPRD) [PMID 15604093]; NR5A1 (IntAct/HPRD) [PMID 16488887]; NR5A2 (IntAct/HPRD) [PMID 15205472, 16488887]; NTRK1 (BioGRID) [PMID 25921289]; P2RX3 (BIND) [PMID 15604093]; PAX6 (BioGRID) [PMID 11069920]; PPARD (BIND/BioGRID/HPRD) [PMID 15604093]; PPARG (BioGRID) [PMID 30318784]; RBBP4 (BioGRID) [PMID 33961781]; RORA (BIND/BioGRID/HPRD) [PMID 15604093]; S100A2 (BioGRID) [PMID 33961781]; S100P (BioGRID) [PMID 33961781]; SMAD3 (BioGRID) [PMID 21988832]; SUMO1 (IntAct) [PMID 18948102]; TNFSF4 (IntAct) [PMID 33179750]; TRIM66 (BioGRID) [PMID 31753913]; ZBTB3 (IntAct/BioGRID) [PMID 20211142]; ZRANB1 (BioGRID) [PMID 35944360].